GO term: deactivation of mitotic spindle assembly checkpoint
Species: Mus musculus
Database: Gene Ontology annotations
Description: A positive regulation of the mitotic metaphase/anaphase transition that results from deactivation of the mitotic spindle assembly checkpoint.
Identifier: GO:1902426
Synonyms: mitotic spindle assembly checkpoint silencing; mitotic spindle assembly deactivation
Parent terms: is a negative regulation of mitotic spindle assembly checkpoint signaling
Aspect: biological process
Evidence codes: IEA electronic annotation; ISO sequence orthology; ISS sequence or structural similarity

Genes annotated directly (3):
- Mad1l1 (MAD1 mitotic arrest deficient 1-like 1): involved in, ISO
- Mad2l1bp (MAD2L1 binding protein): involved in, IEA; ISO
- Prap1 (proline-rich acidic protein 1): involved in, ISS; ISO
